Organism: Sus scrofa
Source: Gene Ontology annotations
Aspect: molecular function
Evidence codes: IBA biological aspect of ancestor; IEA electronic annotation; ISS sequence or structural similarity

Genes annotated directly (3):
- HSPB1 (heat shock protein family B (small) member 1): enables, IEA; ISS
- WDR83OS (WD repeat domain 83 opposite strand): enables, IEA; IBA; ISS
- CCDC47 (coiled-coil domain containing 47): contributes to, IBA | enables, IEA

Genes annotated directly: enables, IBA (16):
CDC123 DNAJB3 DNAJB6 DNLZ HSPA13 HSPA14 HSPA1A HSPA1B HSPA1L HSPA6 HSPA9 LYRM7 P34934 PBDC1 PET100 PSMD9

Genes annotated directly: enables, IBA; IEA (10):
- PDCL3 (phosducin like 3)
- TSC1 (TSC complex subunit 1)
- COX19 (cytochrome c oxidase assembly factor COX19)
- PFDN1 (prefoldin subunit 1)
- FKBP8 (FKBP prolyl isomerase 8)
- RIC3
- RIC8B (RIC8 guanine nucleotide exchange factor B)
- HSPA8 (heat shock protein family A (Hsp70) member 8)
- RIC8A (RIC8 guanine nucleotide exchange factor A)
- HSPA5 (heat shock protein family A (Hsp70) member 5)

Genes annotated directly: enables, IEA (26):
- CLGN (calmegin)
- AHSA1 (activator of HSP90 ATPase activity 1)
- CD74 (CD74 molecule)
- SERPINH1 (serpin family H member 1)
- CMC1 (C-X9-C motif containing 1)
- CCT3 (chaperonin containing TCP1 subunit 3)
- DNAJB8 (DnaJ heat shock protein family (Hsp40) member B8)
- TCP1 (t-complex 1)
- ATPAF2 (ATP synthase mitochondrial F1 complex assembly factor 2)
- COX14 (cytochrome c oxidase assembly factor COX14)
- DNAJB11 (DnaJ heat shock protein family (Hsp40) member B11)
- HSPB6 (heat shock protein family B (small) member 6)
- PDIA3 (protein disulfide isomerase family A member 3)
- DNAJB1 (DnaJ heat shock protein family (Hsp40) member B1)
- ZMYND10 (zinc finger MYND-type containing 10)
- MESD
- CCT4 (chaperonin containing TCP1 subunit 4)
- CCT6B (chaperonin containing TCP1 subunit 6B)
- CCT8 (chaperonin containing TCP1 subunit 8)
- CALR3 (calreticulin 3)
- COA3 (cytochrome c oxidase assembly factor 3)
- CALR (calreticulin)
- CCT7 (chaperonin containing TCP1 subunit 7)
- HYPK (huntingtin interacting protein K)
- PFDN2 (prefoldin subunit 2)
- HSPE1 (heat shock protein family E (Hsp10) member 1)

Further genes annotated to more specific terms (15):
- CCT6A (chaperonin containing TCP1 subunit 6A)
- TRAP1 (TNF receptor associated protein 1)
- CCT8L2 (chaperonin containing TCP1 subunit 8 like 2)
- DNAJA3 (DnaJ heat shock protein family (Hsp40) member A3)
- HSPD1 (heat shock protein family D (Hsp60) member 1)
- CCT6
- HSP90AA1 (heat shock protein 90 alpha family class A member 1)
- CCT2 (chaperonin containing TCP1 subunit 2)
- CCT5 (chaperonin containing TCP1 subunit 5)
- HSP90B1 (heat shock protein 90 beta family member 1)
- HSP90AB1 (heat shock protein 90 alpha family class B member 1)
- LONP1 (lon peptidase 1, mitochondrial)
- A0A287BJA2
- A0A8W4FB86
- CLPX

GO term: protein folding chaperone
Binding to a protein or a protein-containing complex to assist the protein folding process.
Identifier: GO:0044183
Synonyms: protein binding involved in protein folding
Parent terms: is a molecular_function
Child terms with annotated genes: ATP-dependent protein folding chaperone (21)
